Mendelian susceptibility to mycobacterial diseases due to complete IL12B deficiency ORPHA:319558
Homo sapiens, Enrichr library Orphanet Augmented 2021

Set type: genes associated with a disease
Resource: http://www.orphadata.org/

Genes (101):
- FBXO48 (F-box protein 48)
- ZIK1P1 (zinc finger protein interacting with K protein 1 pseudogene 1)
- ACOD1 (aconitate decarboxylase 1)
- TMEM78 (transmembrane protein 78)
- FCAR (Fc alpha receptor)
- TNFRSF9 (TNF receptor superfamily member 9)
- IARS2P1 (IARS2 pseudogene 1)
- RRN3P3 (RRN3 pseudogene 3)
- KCNA7 (potassium voltage-gated channel subfamily A member 7)
- CNR2 (cannabinoid receptor 2)
- IL15 (interleukin 15)
- BNIP3P28 (BCL2 interacting protein 3 pseudogene 28)
- HMGN2P46 (high mobility group nucleosomal binding domain 2 pseudogene 46)
- NFKBID (NFKB inhibitor delta)
- SLC19A4P (solute carrier family 19 member 4, pseudogene)
- PABPC1P11 (poly(A) binding protein cytoplasmic 1 pseudogene 11)
- LRRC74B (leucine rich repeat containing 74B)
- TMEM106A (transmembrane protein 106A)
- AC156455
- PTGIR (prostaglandin I2 receptor)
- CCL22 (C-C motif chemokine ligand 22)
- HTN1 (histatin 1)
- GPR132 (G protein-coupled receptor 132)
- TNIP3 (TNFAIP3 interacting protein 3)
- BCORP1 (BCL6 corepressor pseudogene 1)
- TPTE2P2 (TPTE2 pseudogene 2)
- GOLGA6L22 (golgin A6 family like 22)
- MTCO3P21 (MT-CO3 pseudogene 21)
- PATL2 (PAT1 homolog 2)
- CFAP97D1 (CFAP97 domain containing 1)
- AC073065
- RILPL2 (Rab interacting lysosomal protein like 2)
- AC016712
- TNF (tumor necrosis factor)
- CLLU1 (chronic lymphocytic leukemia up-regulated 1)
- RPS2P45 (ribosomal protein S2 pseudogene 45)
- IL27 (interleukin 27)
- C2orf92 (chromosome 2 open reading frame 92)
- GALR1 (galanin receptor 1)
- IL21R (interleukin 21 receptor)
- CCNB3P1 (cyclin B3 pseudogene 1)
- NOTO (notochord homeobox)
- IL10 (interleukin 10)
- CD80 (CD80 molecule)
- AMD1P4 (adenosylmethionine decarboxylase 1 pseudogene 4)
- AICDA (activation induced cytidine deaminase)
- CRLF2 (cytokine receptor like factor 2)
- PRDM7 (PR/SET domain 7)
- ADAM29 (ADAM metallopeptidase domain 29)
- KMO (kynurenine 3-monooxygenase)
- CA6 (carbonic anhydrase 6)
- KIR3DX1 (killer cell immunoglobulin like receptor, three Ig domains X1 (pseudogene))
- EPS15P1 (epidermal growth factor receptor pathway substrate 15 pseudogene 1)
- OR7D2 (olfactory receptor family 7 subfamily D member 2)
- KCNG4 (potassium voltage-gated channel modifier subfamily G member 4)
- IDO2 (indoleamine 2,3-dioxygenase 2)
- CYP1A2 (cytochrome P450 family 1 subfamily A member 2)
- NOS2P3 (nitric oxide synthase 2 pseudogene 3)
- OTUD6A (OTU deubiquitinase 6A)
- MCOLN2 (mucolipin TRP cation channel 2)
- GVQW1
- LDHAL6A (lactate dehydrogenase A like 6A)
- MAS1 (MAS1 proto-oncogene, G protein-coupled receptor)
- EFCAB5 (EF-hand calcium binding domain 5)
- MARCKSL1P2 (MARCKS like 1 pseudogene 2)
- PPP5D1P (PPP5 tetratricopeptide repeat domain containing 1, pseudogene)
- TNFSF14 (TNF superfamily member 14)
- TNFAIP8 (TNF alpha induced protein 8)
- BLACE (B cell acute lymphoblastic leukemia expressed)
- OPRM1 (opioid receptor mu 1)
- SLFN12L (schlafen family member 12 like)
- CCDC200 (coiled-coil domain containing 200)
- GSTT4 (glutathione S-transferase theta 4)
- CCR4 (C-C motif chemokine receptor 4)
- LAT2 (linker for activation of T cells family member 2)
- IL19 (interleukin 19)
- ZC3H12D (zinc finger CCCH-type containing 12D)
- IL2RA (interleukin 2 receptor subunit alpha)
- AC013444
- RAD9B (RAD9 checkpoint clamp component B)
- IL12B (interleukin 12B)
- PLA2G2C (phospholipase A2 group IIC)
- ADGRD2 (adhesion G protein-coupled receptor D2)
- SPATA1 (spermatogenesis associated 1)
- CHRM5 (cholinergic receptor muscarinic 5)
- GTF2IP7 (general transcription factor IIi pseudogene 7)
- MRPS17P1 (mitochondrial ribosomal protein S17 pseudogene 1)
- CD300LD (CD300 molecule like family member d)
- HRH4 (histamine receptor H4)
- PCDHB1 (protocadherin beta 1)
- UPB1 (beta-ureidopropionase 1)
- PPIAL4G (peptidylprolyl isomerase A like 4G)
- PNPLA1 (patatin like domain 1, omega-hydroxyceramide transacylase)
- VENTXP4 (VENT homeobox pseudogene 4)
- DOCK8-AS1 (DOCK8 antisense RNA 1)
- YWHAQP5 (YWHAQ pseudogene 5)
- ZNF169 (zinc finger protein 169)
- IL12RB1 (interleukin 12 receptor subunit beta 1)
- REL (REL proto-oncogene, NF-kB subunit)
- ETV3L (ETS variant transcription factor 3 like)
- SLC14A2 (solute carrier family 14 member 2)
